Organism: Arabidopsis thaliana
Source: Gene Ontology annotations
Aspect: molecular function
Evidence codes: IEA electronic annotation

Genes annotated directly: enables, IEA (4):
- PAL1 (PHE ammonia lyase 1)
- PAL2
- PAL3
- PAL4

Further genes annotated to more specific terms (2):
- OMR1 (L-O-methylthreonine resistant 1)
- SR (serine racemase)

GO term: ammonia-lyase activity
Catalysis of the release of ammonia by the cleavage of a carbon-nitrogen bond or the reverse reaction with ammonia as a substrate.
Identifier: GO:0016841
Parent terms: is a carbon-nitrogen lyase activity
Child terms with annotated genes: L-serine ammonia-lyase activity (1); threonine deaminase activity (1); D-serine ammonia-lyase activity (1); phenylalanine ammonia-lyase activity (4)
